# COV362

Organism: Homo sapiens
Source: Enrichr library DepMap CRISPR GeneDependency CellLines 2023
Set type: genes whose CRISPR knockout reduces the fitness of a cancer cell line
Resource: https://depmap.org/

Genes (200):
ADSS2, AKR7A3, AMY2A, ANKRD11, AP2A1, AP2B1, APC, APOOL, AQP7, ASF1B, ATP6V0A2, AVPR1A, BAP1, BARD1, BLTP2, BRCA1, BRMS1, C12orf56, C17orf58, C8orf33, CAMLG, CCDC12, CCL26, CDC42SE1, CENPP,
CFDP1, CHMP1A, CHTF18, COG4, COG6, COG7, CPAMD8, CSH2, CTAGE9, CTSF, CYFIP1, DDN, DDX19A, DEFB129, DHX35, DNAJA1, DND1, DPPA5, DUSP22, EAF1, EGLN1, EIF5B, EMC4, ENO1, ENSA,
ESCO2, FAAP20, FAAP24, FANCD2, FANCF, FANCM, FBLIM1, FERMT2, FOXK1, FOXM1, GGTLC1, GLRX3, GOLGA6B, GOLGA6L6, GOLGA8N, GPATCH1, GPC2, GPI, GSTP1, GZMH, H2AC7, H2AC8, H2BC26, HAPLN2, HK2,
HOXC10, HOXD13, IER3IP1, ILK, INHBE, INTS15, IREB2, ITGAV, KATNB1, KCNJ9, KMT2D, KPNA2, KRTAP19-3, LAMTOR4, LCE3A, LEMD2, LENG1, LLPH, LRRC37A3, LST1, LUC7L2, MANF, MAPRE1, MSL1, MT1G,
NACA2, NASP, NCKAP1, NCOA4, NDE1, NDUFA13, NFATC2IP, NFE2L3, NFKBIE, NFRKB, NKAPD1, NSMCE1, NSMCE2, NSMCE4A, NUP58, NXT1, OGA, OR2T2, OR4K1, OR6C6, P2RY6, PALB2, PC, PCNX3, PDCL,
PGPEP1, PHC1, PNISR, POLE3, POLE4, PPME1, PPP6C, PRAMEF18, PRDX2, PTBP1, PTK2, PXN, RASA4, RBM10, REV3L, RFK, RHOA, RMI2, RNF168, S100A11, SCG5, SCNM1, SCYL1, SERF2, SETD5,
SFTA2, SLC25A28, SLC25A5, SLC2A1, SLC33A1, SMIM3, SMS, SNRNP48, SNRPA, SOWAHC, SPTSSA, SRRM2, SSBP3, SSX5, STARD7, TACC3, TADA2A, TBC1D10C, TCERG1, THEM5, TIPRL, TLN1, TM9SF3, TNS3, TOR2A,
TOX4, TPM4, TRIM61, TROAP, TSC22D2, TSLIG3B, TUBE1, UNC50, USF2, USP17L13, VCL, VOPP1, VPS37C, VPS4A, VPS52, VPS53, WDR83OS, WDR88, ZC3H13, ZNF143, ZNF468, ZNF536, ZNF593, ZRANB2, ZZZ3
